Organism: Homo sapiens
Source: miEAA, NPInter mature

microRNAs (14):
hsa-miR-1256, hsa-miR-1297, hsa-miR-149-3p, hsa-miR-217-5p, hsa-miR-223-3p, hsa-miR-26a-2-3p, hsa-miR-26b-3p, hsa-miR-3064-3p, hsa-miR-331-3p, hsa-miR-4465, hsa-miR-493-5p, hsa-miR-539-5p, hsa-miR-6504-3p, hsa-miR-877-3p

microRNA set: LETM1
